Organism: Caenorhabditis elegans
Source: Alliance of Genome Resources disease annotations
Evidence codes: IEA electronic annotation

Associated genes (1):
- etr-1 (RRM domain-containing protein): implicated via orthology, IEA based on CELF2 (Hsa)

Disease: developmental and epileptic encephalopathy 97
A developmental and epileptic encephalopathy characterized by onset of seizures in the first months of life that has material basis in heterozygous mutation in the CELF2 gene on chromosome 10p14.
Identifier: DOID:0070383
Synonyms: DEE97; early infantile epileptic encephalopathy 97
Parent terms: is a autosomal dominant disease; is a developmental and epileptic encephalopathy
